positive regulation of protein deubiquitination
Canis lupus familiaris, Gene Ontology annotations

Any process that activates or increases the frequency, rate or extent of protein deubiquitination.

Identifier: GO:1903003
Synonyms: positive regulation of deubiquitination; positive regulation of protein deubiquitinylation; positive regulation of protein deubiquitylation; up regulation of deubiquitination; up regulation of protein deubiquitination; up regulation of protein deubiquitinylation
Parent terms: is a regulation of protein deubiquitination; is a positive regulation of protein modification by small protein conjugation or removal
Regulates: positively regulates protein deubiquitination
Child terms with annotated genes: positive regulation of protein K63-linked deubiquitination (2)
Aspect: biological process
Evidence codes: IEA electronic annotation

Genes annotated directly (1):
- TANK (TRAF family member associated NFKB activator): involved in, IEA

Further genes annotated to more specific terms (2):
VCP, NOP53
